Organism: Canis lupus familiaris
Source: Gene Ontology annotations
Aspect: molecular function
Evidence codes: IEA electronic annotation

Genes annotated directly (2):
- PUS1 (pseudouridine synthase 1): enables, IEA
- SRA1: enables, IEA

GO term: steroid receptor RNA activator RNA binding
Binding to a steroid receptor RNA activator RNA (SRA). SRA enhances steroid hormone receptor transcriptional activity as an RNA transcript by an indirect mechanism that does not involve SRA-steroid receptor binding.
Identifier: GO:0002153
Synonyms: SRA binding
Parent terms: is a single-stranded RNA binding
